# T follicular helper(Tfh) cell, Peripheral blood

Organism: Homo sapiens
Source: CellMarker 2.0
Tissue: Peripheral blood
Condition: normal

Marker genes (10):
- CCR6 (C-C motif chemokine receptor 6): experiment (PMID 33936071)
- Tfh17: experiment (PMID 33936071)
- Tfh2: experiment (PMID 33936071)
- CXCR3 (C-X-C motif chemokine receptor 3): experiment (PMID 33936071)
- CXCR5 (C-X-C motif chemokine receptor 5): experiment (PMID 31354747, 31420544, 31552044)
- CD3: experiment (PMID 31552044)
- PDCD1 (programmed cell death 1): reported as PD1; experiment (PMID 31420544)
- TIGIT (T cell immunoreceptor with Ig and ITIM domains): experiment (PMID 33936071)
- CD4 (CD4 molecule): experiment (PMID 31354747, 31552044)
- Tfh1: experiment (PMID 33936071)

Cell Ontology: CL:0002038
Papers: CD4 + CD25 + LAG3 + T Cells With a Feature of Th17 Cells Associated With Systemic Lupus Erythematosus Disease Activity. Frontiers in immunology 2019 (PMID 31354747) | Expression of CD20 after viral reactivation renders HIV-reservoir cells susceptible to Rituximab. Nature communications 2019 (PMID 31420544) | Flow Cytometric-Based Analysis of Defects in Lymphocyte Differentiation and Function Due to Inborn Errors of Immunity. Frontiers in immunology 2019 (PMID 31552044) | Peripheral TIGIT+ T Follicular Helper Cells That Produce High Levels of Interleukin-21 via OX40 Represent Disease Activity in IgG4-Related Disease. Frontiers in immunology 2021 (PMID 33936071)
